Organism: Homo sapiens
Source: miEAA, GO Annotations indirect mature

microRNAs (849):
hsa-miR-6865-3p, hsa-miR-1225-3p, hsa-miR-6816-3p, hsa-miR-548ap-3p, hsa-miR-3606-3p, hsa-miR-145-5p, hsa-miR-3925-3p, hsa-miR-33b-5p, hsa-miR-30e-3p, hsa-miR-504-3p, hsa-miR-371b-5p, hsa-miR-186-5p, hsa-miR-3622b-3p, hsa-miR-7851-3p, hsa-miR-326, hsa-miR-6842-3p, hsa-miR-4653-3p, hsa-miR-520d-3p, hsa-miR-4487, hsa-miR-4676-5p, hsa-miR-4295, hsa-miR-664a-3p, hsa-miR-6829-3p, hsa-miR-3617-5p, hsa-miR-663a,
hsa-miR-4252, hsa-miR-873-5p, hsa-miR-433-3p, hsa-miR-6791-3p, hsa-miR-6757-5p, hsa-miR-3124-3p, hsa-miR-374b-5p, hsa-miR-1296-5p, hsa-miR-23a-3p, hsa-miR-3192-5p, hsa-miR-302b-3p, hsa-miR-6834-3p, hsa-miR-92a-1-5p, hsa-miR-6770-5p, hsa-miR-6769b-3p, hsa-miR-4314, hsa-miR-450b-5p, hsa-miR-519d-3p, hsa-miR-30a-5p, hsa-miR-532-3p, hsa-miR-6834-5p, hsa-miR-4690-3p, hsa-miR-494-3p, hsa-miR-6765-3p, hsa-miR-1225-5p,
hsa-miR-3916, hsa-miR-4472, hsa-miR-7112-3p, hsa-miR-6840-3p, hsa-miR-548aj-3p, hsa-miR-4786-5p, hsa-miR-194-5p, hsa-miR-498-5p, hsa-miR-4649-3p, hsa-miR-548e-5p, hsa-miR-6832-5p, hsa-miR-4647, hsa-miR-30d-5p, hsa-miR-6805-5p, hsa-miR-1343-5p, hsa-miR-574-3p, hsa-miR-1277-5p, hsa-miR-6809-3p, hsa-miR-3163, hsa-miR-6876-5p, hsa-miR-3689a-3p, hsa-miR-217-5p, hsa-miR-4259, hsa-miR-4698, hsa-miR-6727-3p,
hsa-miR-1468-3p, hsa-miR-4659b-3p, hsa-miR-6511b-3p, hsa-miR-7855-5p, hsa-miR-6715a-3p, hsa-miR-571, hsa-miR-7162-3p, hsa-miR-5680, hsa-miR-1914-3p, hsa-miR-107, hsa-miR-186-3p, hsa-miR-4711-3p, hsa-miR-423-3p, hsa-miR-4745-5p, hsa-miR-3155a, hsa-miR-548at-3p, hsa-miR-555, hsa-miR-5692b, hsa-let-7b-5p, hsa-miR-340-5p, hsa-miR-1250-3p, hsa-miR-483-3p, hsa-miR-1-3p, hsa-miR-6801-5p, hsa-miR-155-3p,
hsa-miR-4284, hsa-miR-2115-3p, hsa-miR-188-3p, hsa-miR-4725-3p, hsa-miR-6783-5p, hsa-miR-7844-5p, hsa-miR-6890-3p, hsa-miR-6883-5p, hsa-miR-4798-3p, hsa-miR-373-3p, hsa-miR-365a-5p, hsa-miR-4767, hsa-miR-93-5p, hsa-miR-149-5p, hsa-miR-6891-5p, hsa-miR-210-3p, hsa-miR-935, hsa-miR-130b-3p, hsa-miR-1281, hsa-miR-222-3p, hsa-miR-4633-5p, hsa-miR-8073, hsa-miR-1227-3p, hsa-miR-4457, hsa-miR-449b-5p,
hsa-miR-5698, hsa-miR-1470, hsa-miR-484, hsa-miR-24-3p, hsa-miR-544b, hsa-miR-299-5p, hsa-miR-3187-3p, hsa-miR-302e, hsa-miR-6749-3p, hsa-miR-142-5p, hsa-miR-548x-5p, hsa-miR-575, hsa-miR-6079, hsa-miR-1255b-5p, hsa-miR-7154-5p, hsa-miR-5002-3p, hsa-miR-30b-5p, hsa-miR-520e-3p, hsa-miR-939-5p, hsa-miR-3613-3p, hsa-miR-877-5p, hsa-miR-4451, hsa-miR-185-5p, hsa-miR-4659a-5p, hsa-miR-4428,
hsa-miR-6865-5p, hsa-miR-6849-3p, hsa-miR-27b-3p, hsa-miR-8082, hsa-miR-548bb-3p, hsa-miR-6738-5p, hsa-miR-548j-3p, hsa-miR-4740-3p, hsa-miR-3123, hsa-miR-125b-2-3p, hsa-miR-512-3p, hsa-miR-1255a, hsa-miR-654-5p, hsa-miR-25-3p, hsa-miR-4282, hsa-miR-3135b, hsa-miR-373-5p, hsa-miR-27b-5p, hsa-miR-496, hsa-miR-1304-5p, hsa-miR-4684-3p, hsa-miR-6836-3p, hsa-miR-616-5p, hsa-miR-5693, hsa-miR-4283,
hsa-miR-6780a-5p, hsa-miR-2467-3p, hsa-miR-103a-3p, hsa-miR-3925-5p, hsa-miR-4723-3p, hsa-let-7e-3p, hsa-miR-4433b-3p, hsa-miR-2114-5p, hsa-miR-6807-5p, hsa-miR-214-3p, hsa-miR-4669, hsa-miR-7976, hsa-miR-3689b-3p, hsa-miR-548az-3p, hsa-miR-3148, hsa-miR-4537, hsa-miR-593-3p, hsa-miR-421, hsa-miR-3666, hsa-miR-1247-3p, hsa-miR-34a-5p, hsa-miR-4713-5p, hsa-miR-4268, hsa-miR-16-5p, hsa-miR-6846-5p,
hsa-miR-5787, hsa-miR-125a-5p, hsa-miR-6851-5p, hsa-miR-103b, hsa-miR-4438, hsa-miR-548aw, hsa-miR-3681-3p, hsa-miR-4436b-5p, hsa-miR-513b-5p, hsa-miR-4717-5p, hsa-miR-6789-3p, hsa-miR-302a-3p, hsa-miR-93-3p, hsa-miR-4274, hsa-miR-6502-3p, hsa-miR-193b-3p, hsa-miR-6751-3p, hsa-miR-145-3p, hsa-miR-4254, hsa-miR-6817-5p, hsa-miR-548ae-3p, hsa-miR-330-5p, hsa-miR-4670-3p, hsa-miR-1229-3p, hsa-miR-204-3p,
hsa-miR-29b-1-5p, hsa-miR-4781-3p, hsa-miR-29b-3p, hsa-miR-4465, hsa-miR-377-3p, hsa-miR-1343-3p, hsa-miR-3680-3p, hsa-miR-760, hsa-miR-489-3p, hsa-miR-6792-3p, hsa-miR-574-5p, hsa-miR-6500-5p, hsa-miR-3909, hsa-miR-599, hsa-miR-595, hsa-miR-628-3p, hsa-miR-195-5p, hsa-miR-486-3p, hsa-miR-106b-5p, hsa-miR-6072, hsa-miR-216a-5p, hsa-miR-3184-3p, hsa-miR-138-5p, hsa-miR-548aj-5p, hsa-miR-4793-3p,
hsa-miR-3162-3p, hsa-miR-6086, hsa-miR-3928-3p, hsa-miR-4516, hsa-miR-1303, hsa-miR-181c-5p, hsa-miR-6833-3p, hsa-miR-6838-3p, hsa-miR-4668-5p, hsa-miR-4308, hsa-miR-6841-5p, hsa-miR-26b-5p, hsa-miR-6815-5p, hsa-miR-203a-3p, hsa-miR-140-3p, hsa-miR-5009-3p, hsa-miR-4519, hsa-miR-551b-5p, hsa-miR-6507-3p, hsa-miR-4502, hsa-miR-1238-5p, hsa-miR-4668-3p, hsa-miR-4695-5p, hsa-miR-302d-3p, hsa-miR-124-3p,
hsa-miR-507, hsa-miR-6885-3p, hsa-miR-92a-3p, hsa-miR-487a-3p, hsa-miR-744-5p, hsa-miR-1275, hsa-miR-126-5p, hsa-miR-4448, hsa-miR-133a-3p, hsa-miR-6764-5p, hsa-miR-193a-3p, hsa-miR-325, hsa-miR-520b-3p, hsa-miR-100-5p, hsa-miR-892b, hsa-miR-4524a-5p, hsa-miR-1827, hsa-miR-99a-3p, hsa-miR-101-3p, hsa-miR-6875-3p, hsa-miR-548ac, hsa-miR-4475, hsa-miR-6128, hsa-miR-4318, hsa-miR-634,
hsa-miR-658, hsa-miR-654-3p, hsa-miR-3185, hsa-miR-410-3p, hsa-miR-6856-3p, hsa-miR-5010-5p, hsa-miR-6134, hsa-miR-570-5p, hsa-miR-6779-5p, hsa-miR-584-5p, hsa-miR-5089-5p, hsa-miR-548z, hsa-miR-6846-3p, hsa-miR-455-3p, hsa-miR-877-3p, hsa-miR-6885-5p, hsa-miR-10a-5p, hsa-miR-1972, hsa-miR-3190-5p, hsa-miR-548g-5p, hsa-miR-5581-3p, hsa-miR-33a-3p, hsa-miR-766-3p, hsa-miR-561-3p, hsa-miR-31-5p,
hsa-miR-218-2-3p, hsa-miR-4467, hsa-miR-221-5p, hsa-miR-4531, hsa-miR-1910-5p, hsa-miR-4728-5p, hsa-miR-129-5p, hsa-let-7d-3p, hsa-miR-6825-5p, hsa-miR-5688, hsa-miR-514a-5p, hsa-miR-548az-5p, hsa-miR-4769-3p, hsa-miR-4536-5p, hsa-miR-6728-3p, hsa-miR-6761-5p, hsa-miR-4504, hsa-miR-4501, hsa-miR-6775-3p, hsa-miR-5585-5p, hsa-miR-367-3p, hsa-miR-6499-3p, hsa-miR-548f-3p, hsa-miR-374a-5p, hsa-miR-548ay-3p,
hsa-miR-519c-3p, hsa-miR-4680-5p, hsa-miR-6505-5p, hsa-miR-6799-5p, hsa-miR-1295b-3p, hsa-miR-6784-3p, hsa-miR-4430, hsa-miR-4468, hsa-miR-874-3p, hsa-miR-4447, hsa-miR-4687-5p, hsa-miR-15b-5p, hsa-miR-942-5p, hsa-miR-6827-5p, hsa-miR-548au-3p, hsa-miR-4476, hsa-miR-454-3p, hsa-miR-888-5p, hsa-miR-4768-5p, hsa-miR-708-5p, hsa-miR-6780b-3p, hsa-miR-4271, hsa-miR-130a-5p, hsa-miR-3913-3p, hsa-miR-502-3p,
hsa-miR-548s, hsa-miR-4747-3p, hsa-miR-4693-5p, hsa-miR-548c-3p, hsa-miR-558, hsa-miR-6873-3p, hsa-miR-323b-3p, hsa-miR-137-3p, hsa-miR-892a, hsa-miR-5194, hsa-miR-556-3p, hsa-miR-5589-5p, hsa-miR-96-5p, hsa-miR-6835-5p, hsa-miR-32-5p, hsa-miR-4441, hsa-miR-4661-3p, hsa-miR-4474-5p, hsa-miR-3202, hsa-miR-374a-3p, hsa-miR-6124, hsa-miR-3159, hsa-miR-6754-3p, hsa-miR-4290, hsa-miR-3139,
hsa-miR-4712-3p, hsa-miR-4735-5p, hsa-miR-4780, hsa-miR-3977, hsa-miR-28-5p, hsa-miR-7847-3p, hsa-miR-1233-3p, hsa-miR-6769b-5p, hsa-miR-1264, hsa-miR-6796-3p, hsa-miR-3189-3p, hsa-miR-625-5p, hsa-miR-4455, hsa-miR-328-3p, hsa-miR-4659a-3p, hsa-miR-4329, hsa-miR-382-5p, hsa-miR-4434, hsa-miR-610, hsa-miR-513a-3p, hsa-miR-941, hsa-miR-3692-3p, hsa-miR-346, hsa-miR-6870-5p, hsa-miR-4726-3p,
hsa-miR-26a-1-3p, hsa-miR-216a-3p, hsa-miR-4714-5p, hsa-miR-4653-5p, hsa-miR-6780b-5p, hsa-miR-302a-5p, hsa-miR-4425, hsa-miR-1199-5p, hsa-miR-6506-5p, hsa-miR-135a-5p, hsa-miR-4270, hsa-miR-6822-3p, hsa-miR-197-3p, hsa-miR-6892-3p, hsa-miR-526b-5p, hsa-miR-202-3p, hsa-miR-4294, hsa-miR-2276-5p, hsa-miR-548t-3p, hsa-miR-5587-5p, hsa-miR-29c-3p, hsa-miR-4325, hsa-miR-4736, hsa-miR-4747-5p, hsa-miR-3155b,
hsa-miR-363-3p, hsa-miR-1253, hsa-miR-6794-3p, hsa-miR-548e-3p, hsa-miR-548t-5p, hsa-miR-6872-3p, hsa-miR-4758-5p, hsa-miR-19a-3p, hsa-miR-590-3p, hsa-miR-485-5p, hsa-miR-514b-5p, hsa-miR-154-3p, hsa-miR-6818-3p, hsa-miR-3689d, hsa-miR-181a-5p, hsa-miR-361-5p, hsa-miR-548ag, hsa-miR-301a-5p, hsa-miR-655-5p, hsa-miR-377-5p, hsa-miR-6862-3p, hsa-miR-190a-3p, hsa-miR-8057, hsa-miR-151a-3p, hsa-miR-4779,
hsa-miR-7150, hsa-miR-4485-5p, hsa-miR-548x-3p, hsa-miR-6868-5p, hsa-miR-6874-5p, hsa-miR-495-3p, hsa-miR-3171, hsa-miR-371a-5p, hsa-miR-30a-3p, hsa-miR-301b-5p, hsa-miR-7854-3p, hsa-miR-196a-5p, hsa-miR-513c-3p, hsa-miR-30c-1-3p, hsa-miR-6795-5p, hsa-miR-21-5p, hsa-miR-488-5p, hsa-miR-1294, hsa-miR-3915, hsa-miR-1304-3p, hsa-miR-135b-5p, hsa-miR-146b-5p, hsa-miR-548ba, hsa-miR-19b-3p, hsa-miR-98-5p,
hsa-miR-629-5p, hsa-miR-520c-3p, hsa-miR-4280, hsa-miR-4426, hsa-miR-1207-5p, hsa-miR-23b-3p, hsa-let-7a-5p, hsa-miR-6777-5p, hsa-miR-6078, hsa-miR-30b-3p, hsa-miR-320e, hsa-miR-3924, hsa-miR-339-5p, hsa-miR-149-3p, hsa-miR-548h-3p, hsa-miR-324-5p, hsa-miR-7703, hsa-miR-4251, hsa-miR-6820-5p, hsa-miR-4633-3p, hsa-miR-30c-5p, hsa-miR-6887-5p, hsa-miR-181b-5p, hsa-miR-4683, hsa-miR-548as-3p,
hsa-miR-520a-3p, hsa-miR-621, hsa-miR-767-3p, hsa-miR-4316, hsa-miR-7853-5p, hsa-let-7c-3p, hsa-miR-4768-3p, hsa-miR-369-3p, hsa-miR-6848-5p, hsa-miR-7106-5p, hsa-miR-875-3p, hsa-miR-497-5p, hsa-miR-922, hsa-miR-4256, hsa-miR-4257, hsa-miR-302c-3p, hsa-miR-221-3p, hsa-miR-6511a-3p, hsa-miR-301a-3p, hsa-miR-548aq-3p, hsa-miR-182-5p, hsa-miR-4704-3p, hsa-miR-642a-5p, hsa-miR-4785, hsa-miR-1299,
hsa-miR-372-3p, hsa-miR-6516-5p, hsa-miR-381-3p, hsa-miR-623, hsa-miR-1324, hsa-miR-105-5p, hsa-miR-188-5p, hsa-miR-541-5p, hsa-miR-4306, hsa-miR-769-5p, hsa-miR-1915-3p, hsa-miR-331-3p, hsa-miR-30c-2-3p, hsa-miR-4750-3p, hsa-miR-298, hsa-miR-3652, hsa-miR-6891-3p, hsa-miR-665, hsa-miR-541-3p, hsa-miR-4691-5p, hsa-miR-130a-3p, hsa-miR-542-3p, hsa-miR-328-5p, hsa-miR-641, hsa-miR-1251-5p,
hsa-miR-1228-3p, hsa-miR-4662b, hsa-miR-487b-3p, hsa-miR-4644, hsa-miR-586, hsa-miR-4524b-5p, hsa-miR-519b-3p, hsa-miR-619-3p, hsa-miR-4646-5p, hsa-miR-212-5p, hsa-miR-6769a-5p, hsa-miR-3622a-3p, hsa-miR-548ah-3p, hsa-miR-412-3p, hsa-miR-129-2-3p, hsa-miR-3158-3p, hsa-miR-6785-5p, hsa-miR-128-3p, hsa-miR-2276-3p, hsa-miR-4292, hsa-miR-4469, hsa-miR-7106-3p, hsa-miR-136-3p, hsa-miR-2053, hsa-miR-659-3p,
hsa-miR-3074-5p, hsa-miR-379-5p, hsa-miR-5011-5p, hsa-miR-758-5p, hsa-miR-6509-3p, hsa-miR-577, hsa-miR-3689c, hsa-miR-8060, hsa-miR-125b-5p, hsa-miR-4534, hsa-miR-548a-3p, hsa-miR-4795-3p, hsa-miR-3160-3p, hsa-miR-205-5p, hsa-miR-3173-3p, hsa-miR-4310, hsa-let-7i-5p, hsa-miR-513c-5p, hsa-miR-6859-5p, hsa-miR-424-5p, hsa-miR-4728-3p, hsa-miR-4665-5p, hsa-miR-26a-2-3p, hsa-miR-199b-5p, hsa-miR-3529-5p,
hsa-miR-4293, hsa-miR-651-5p, hsa-miR-223-3p, hsa-miR-6851-3p, hsa-miR-7-5p, hsa-miR-7151-3p, hsa-miR-532-5p, hsa-let-7c-5p, hsa-miR-1297, hsa-miR-6845-3p, hsa-miR-6779-3p, hsa-miR-5703, hsa-miR-4266, hsa-miR-548ai, hsa-miR-5586-3p, hsa-miR-550b-2-5p, hsa-miR-6823-3p, hsa-miR-548aa, hsa-miR-3679-3p, hsa-miR-141-5p, hsa-miR-6769a-3p, hsa-miR-892c-5p, hsa-miR-1182, hsa-miR-3934-5p, hsa-miR-4700-3p,
hsa-miR-3926, hsa-miR-6809-5p, hsa-miR-34c-3p, hsa-miR-200b-3p, hsa-miR-520g-3p, hsa-miR-342-3p, hsa-miR-27a-3p, hsa-miR-2114-3p, hsa-miR-4696, hsa-miR-29a-5p, hsa-miR-126-3p, hsa-miR-7157-5p, hsa-miR-140-5p, hsa-miR-891a-3p, hsa-miR-4731-5p, hsa-miR-155-5p, hsa-miR-191-5p, hsa-miR-22-3p, hsa-miR-335-5p, hsa-miR-3657, hsa-miR-764, hsa-miR-4722-3p, hsa-miR-6083, hsa-miR-4716-5p, hsa-miR-8063,
hsa-miR-3664-5p, hsa-miR-3680-5p, hsa-miR-146a-5p, hsa-miR-142-3p, hsa-miR-4650-3p, hsa-miR-7977, hsa-miR-6847-5p, hsa-miR-4505, hsa-miR-216b-5p, hsa-miR-143-5p, hsa-miR-6817-3p, hsa-miR-4762-5p, hsa-miR-301b-3p, hsa-miR-3620-3p, hsa-miR-4763-3p, hsa-miR-6866-3p, hsa-miR-1305, hsa-miR-1976, hsa-miR-5584-5p, hsa-miR-323a-3p, hsa-miR-1229-5p, hsa-miR-4790-3p, hsa-miR-4481, hsa-miR-1296-3p, hsa-miR-133b,
hsa-miR-130b-5p, hsa-miR-4667-3p, hsa-miR-6783-3p, hsa-miR-6880-5p, hsa-miR-4738-3p, hsa-miR-557, hsa-miR-3179, hsa-miR-17-5p, hsa-miR-548at-5p, hsa-miR-320a-3p, hsa-miR-607, hsa-miR-199a-5p, hsa-miR-1178-3p, hsa-miR-375-3p, hsa-miR-4796-5p, hsa-miR-6772-3p, hsa-miR-548am-3p, hsa-miR-26a-5p, hsa-miR-34c-5p, hsa-miR-924, hsa-miR-6895-3p, hsa-let-7e-5p, hsa-miR-580-3p, hsa-miR-192-5p, hsa-miR-1301-3p,
hsa-miR-3927-5p, hsa-miR-4433a-3p, hsa-miR-3160-5p, hsa-miR-7152-5p, hsa-miR-181d-5p, hsa-miR-1273h-5p, hsa-miR-34a-3p, hsa-miR-6780a-3p, hsa-miR-6867-5p, hsa-miR-7158-5p, hsa-miR-6077, hsa-miR-203a-5p, hsa-miR-619-5p, hsa-miR-545-3p, hsa-miR-4659b-5p, hsa-miR-542-5p, hsa-miR-3921, hsa-miR-6818-5p, hsa-miR-215-5p, hsa-miR-455-5p, hsa-miR-627-5p, hsa-miR-4799-5p, hsa-miR-543, hsa-miR-449a, hsa-miR-5692c,
hsa-miR-5582-3p, hsa-miR-519a-3p, hsa-miR-520h, hsa-miR-25-5p, hsa-miR-411-5p, hsa-miR-374b-3p, hsa-miR-6837-3p, hsa-miR-503-5p, hsa-miR-1197, hsa-miR-4710, hsa-miR-29b-2-5p, hsa-miR-3671, hsa-miR-6791-5p, hsa-miR-99b-3p, hsa-miR-582-5p, hsa-miR-4775, hsa-miR-132-3p, hsa-miR-5196-5p, hsa-miR-6755-5p, hsa-miR-3125, hsa-miR-3651, hsa-miR-9-5p, hsa-miR-23c, hsa-miR-372-5p, hsa-miR-5186,
hsa-miR-1226-5p, hsa-miR-6770-3p, hsa-miR-200c-3p, hsa-miR-5589-3p, hsa-miR-4525, hsa-miR-4528, hsa-miR-6754-5p, hsa-miR-4477b, hsa-miR-125a-3p, hsa-miR-590-5p, hsa-miR-4693-3p, hsa-miR-423-5p, hsa-miR-4751, hsa-miR-3910, hsa-miR-2116-3p, hsa-miR-1207-3p, hsa-miR-6778-3p, hsa-miR-3128, hsa-miR-92b-3p, hsa-miR-6788-5p, hsa-miR-33a-5p, hsa-miR-6734-5p, hsa-miR-365b-5p, hsa-miR-4480, hsa-miR-624-3p,
hsa-miR-1291, hsa-miR-5707, hsa-miR-889-5p, hsa-miR-887-5p, hsa-miR-92a-2-5p, hsa-miR-6715b-3p, hsa-miR-6888-5p, hsa-miR-3646, hsa-miR-548d-3p, hsa-miR-6747-3p, hsa-miR-324-3p, hsa-miR-4279, hsa-miR-429, hsa-miR-4723-5p, hsa-miR-6881-3p, hsa-miR-497-3p, hsa-miR-7110-3p, hsa-miR-4699-3p, hsa-miR-7111-5p, hsa-miR-548n, hsa-miR-20a-5p, hsa-miR-4786-3p, hsa-miR-5586-5p, hsa-miR-7109-5p, hsa-miR-548ar-3p,
hsa-miR-615-3p, hsa-miR-6514-5p, hsa-miR-3662, hsa-miR-3184-5p, hsa-miR-15a-5p, hsa-miR-20b-5p, hsa-miR-548f-5p, hsa-miR-3615, hsa-miR-6838-5p, hsa-miR-3183, hsa-miR-4772-3p, hsa-miR-564, hsa-miR-6852-3p, hsa-miR-129-1-3p, hsa-miR-30e-5p, hsa-miR-5685, hsa-miR-218-5p, hsa-miR-122-5p, hsa-miR-3161, hsa-miR-150-5p, hsa-miR-204-5p, hsa-miR-6889-5p, hsa-miR-6507-5p, hsa-miR-199a-3p

microRNA set: enzyme activator activity (GO:0008047)
